# ZNF320 (zinc finger protein 320)

Organism: Homo sapiens
Source: ChEA3 tissue library, adipose
Content: genes co-expressed with the factor in samples of this tissue

Co-expressed genes (300):
NEUROD2 GCM1 FBXO48 CNR2 NPFFR1 RPSAP48 SLC25A45 PCDH17 IBA57 CNNM2 GPM6A RP11-113I24.1 SLFN13 FAM184B MEMO1 FAM76A CRIPT RP11-354K4.1 ACVR2B KCNJ5 PDGFA C3orf70 KCNJ2 ZNF652 ZNF302
SNRPD1 ZNF506 DCAF10 DSTYK SPP2 SLC25A48 DLX6 RBM23 NOX4 MIXL1 ZDHHC2 CDH7 SLC15A1 ZNF527 RAB12 MARVELD3 GDPGP1 SPATA17 ZNF70 LLNLF-187D8.1 CD47 MS4A10 SHOX GPR85 RIPPLY3
SPECC1 TRIM72 ERCC4 SLITRK5 ZNF578 ZNF100 ZNF66 PCNX2 PGBD4 RP4-569D19.5 RPS2P45 KIAA1210 PARD6B PCDHB1 WDR36 C16orf54 RP11-93O17.2 PAK3 RP11-473P24.2 MOGAT3 RAD51C RP11-38O23.4 STRIP2 ZNF85 GPALPP1
ZNF284 RP11-628J14.1 HMGN1P14 RP11-334E6.2 GJD2 LRRC69 ARID3A UBTFL9 CELF4 RPS3AP46 TNFRSF13C SYT12 KCNMB1 ZNF268 SPATA4 GRM3 PCDHB9 FAM234B RP11-350G24.2 ASB15 CLEC12A RIC3 RP11-480O10.2 GPR35 CNKSR2
KLLN RP5-994D16.11 LRRC4C ZNF570 AC091493.1 RP11-43P5.1 CDC42SE1 HINFP TOX4 WDR31 MYO15A BCDIN3D PPIAL4G CTD-2062F14.2 CCR4 SENP2 SYT14 AFMID CELF5 CPEB1 ALG14 KAT7 RAD52 KCNJ3 INTS6
CTSLP2 ANKS1B STK31 BTBD9 RPGRIP1 ZNF280B SDC3 KSR2 BTBD7P1 MTHFD2P1 ADH6 AC073055.2 HEPACAM MPZL3 GBP1P1 CTD-2369P2.10 LRRC37A FGF18 ELAVL3 PRRT2 ZSWIM1 SKIDA1 PPM1N ZBTB20 PIGX
DCLRE1C CFAP157 CCNI2 PPIL6 ZNF333 B3GAT2 CYCSP35 HNF1B ADNP GINS4 RSRC1 WDR43 DNMT3A TIAL1 GPATCH2 SHISA2 LANCL3 ZNF546 SLC60A2P1 CYP1A2 RP11-229P13.2 CDKL1 AMER3 AC000367.1 MYOG
CACNA1A CEP41 GBA1LP GRIN2A SLX4IP MMACHC RND2 SLC30A7 SRCIN1 RBM41 CPNE5 COA6 PCSK6 RUNX3 TBR1 MIR1915HG SUZ12P1 FGF8 ZNF121 NUDT6 ZNF829 ZNF836 EFCAB11 RNASEH2B GABBR2
PDZD7 PITX1 TIMM50 ONECUT2 FAM110B TESK2 SLC26A4 EMX2 ETFBKMT SLC41A2 PRRG3 SYCP3 OSBPL6 MIA2 WNT3 NSUN6 PXMP4 PLEKHA3 ZNF414 RP11-617J18.1 EFR3B SFI1 TRIM41 NAPG RP11-124D2.7
CD3G ZNG1E MIMS1 METTL2A HAUS5 KBTBD7 SRSF6 KCNMB4 ZNF286B DPP6 MYO3B RP11-217O12.1 TRIM59 KXD1 VRK3 ANK3 MARVELD2 MIR9-1HG HDAC9 TTC39C SCYL3 OCLN IL5RA TRIM38 SLC3A1
RHD CSTL1 SERPINE3 SAG U2AF1L4 SAMD12 VENTXP4 DNASE1 NMD3 PPARA B4GALT1 NCALD GPR157 SULT1A1 DPF3 AL353662.1 GAPDHP33 PLCE1 GCNT4 KB-67B5.12 PARP4P2 RPL3P8 APOBEC3D HACE1 NTNG1
GAPDHP2 NPAS3 RP11-832N8.1 RPL7AP64 VDAC1P8 AHDC1 ZBTB8B SERAC1 PTGIR PRR14L PIGR PAX1 RP11-503N18.5 EPPK1 SRGAP1 SCUBE1 BMPR1B SHROOM1 ATP1B2 EIF3LP2 UTS2 EYA1 FAM110D KIN RP11-196I18.3
